Organism: Arabidopsis thaliana
Source: Gene Ontology annotations
Aspect: biological process
Evidence codes: IBA biological aspect of ancestor; IEA electronic annotation

Genes annotated directly (4):
- VPS37-1 (Modifier of rudimentary (Mod(r)) protein): involved in, IBA
- AT5G53330 (Ubiquitin-associated/translation elongation factor EF1B protein): involved in, IEA
- SKD1 (AAA-type ATPase family protein): involved in, IBA
- AT2G36680 (Modifier of rudimentary (Mod(r)) protein): involved in, IBA

Further genes annotated to more specific terms (16):
- AT1G06210 (ENTH/VHS/GAT family protein)
- AT1G15130 (Endosomal targeting BRO1-like domain-containing protein)
- AT1G21380 (Target of Myb protein 1)
- AT1G76970 (Target of Myb protein 1)
- AT2G38410 (ENTH/VHS/GAT family protein)
- AT3G08790 (ENTH/VHS/GAT family protein)
- AT3G31960 (miscRNA)
- AT4G32760 (ENTH/VHS/GAT family protein)
- AT5G01760 (ENTH/VHS/GAT family protein)
- AT5G04920 (EAP30/Vps36 family protein)
- AT5G16880 (Target of Myb protein 1)
- AT5G63640 (ENTH/VHS/GAT family protein)
- VPS22 (EAP30/Vps36 family protein)
- VPS25 (E2F/DP family winged-helix DNA-binding domain-containing protein)
- VPS28-1 (vacuolar protein sorting-associated protein-like protein)
- VPS28-2 (Vacuolar protein sorting-associated protein VPS28 family protein)

GO term: ubiquitin-dependent protein catabolic process via the multivesicular body sorting pathway
The chemical reactions and pathways resulting in the breakdown of a protein or peptide covalently tagged with ubiquitin, via the multivesicular body (MVB) sorting pathway; ubiquitin-tagged proteins are sorted into MVBs, and delivered to a lysosome/vacuole for degradation.
Identifier: GO:0043162
Synonyms: ubiquitin-dependent protein breakdown via the multivesicular body pathway; ubiquitin-dependent protein catabolic process via the MVB pathway; ubiquitin-dependent protein catabolism via the MVB pathway; ubiquitin-dependent protein degradation via the multivesicular body pathway
Parent terms: is a ubiquitin-dependent protein catabolic process
Child terms with annotated genes: protein transport to vacuole involved in ubiquitin-dependent protein catabolic process via the multivesicular body sorting pathway (16)
